Organism: Homo sapiens
Source: Alliance of Genome Resources disease annotations
Evidence codes: IAGP association of genotype and phenotype

Associated genes (1):
- FGFR2 (fibroblast growth factor receptor 2): implicated, IAGP PMID:10633130

Further genes annotated to more specific terms (1):
- POR (cytochrome p450 oxidoreductase)

Disease: Antley-Bixler syndrome
A craniosynostosis that is characterized by radiohumeral synostosis present from the perinatal period.
Identifier: DOID:0081289
Synonyms: Antley and Bixler's syndrome; Antley-Bixler syndrome phenotype; combined partial deficiency of 17-hydroxylase and 21-hydroxylase; multisynostotic osteodysgenesis; multisynostotic osteodysgenesis with fractures; multisynostotic osteodysgenesis with long bone fractures
Parent terms: is a steroid inherited metabolic disorder; is a syndrome; is a craniosynostosis
Child terms with annotated genes: Antley-Bixler syndrome with disordered steroidogenesis (1); Antley-Bixler syndrome without disordered steroidogenesis (1)
